P granule (GO:0043186)
Caenorhabditis elegans, WormEnrichr library GO Cellular Component AutoRIF

Set type: genes linked to the term through PubMed papers that mention both

Genes (135):
- ain-1 (ALG-1 INteracting protein)
- alg-1 (Protein argonaute-1)
- apx-1 (Anterior pharynx in excess protein 1;Delta-like protein;EGF-like domain-containing protein)
- atg-18 (Autophagy-related protein 18)
- atg-2 (Autophagy-related protein 2)
- bec-1 (Beclin homolog)
- car-1 (Protein LSM14 homolog car-1)
- ccr-4 (poly(A)-specific ribonuclease)
- cdc-25.3 (M-phase inducer phosphatase cdc-25.3)
- ceh-18 (Homeobox protein ceh-18;POU domain protein)
- cgh-1 (ATP-dependent RNA helicase cgh-1)
- che-1 (C2H2-type domain-containing protein;Transcription factor che-1)
- cog-1 (Homeobox domain-containing protein)
- csn-5 (COP9 signalosome complex subunit 5)
- daf-16 (Forkhead box protein O)
- daf-2 (Insulin-like receptor subunit beta;Protein kinase domain-containing protein;receptor protein-tyrosine kinase)
- daf-22 (Non-specific lipid-transfer protein-like 2)
- dcap-1 (mRNA-decapping enzyme 1)
- deps-1 (P-granule-associated protein deps-1)
- div-1 (DNA polymerase alpha subunit B)
- dpl-1 (Transcription factor dpl-1)
- drh-3 (Helicase ATP-binding domain-containing protein)
- ego-1 (RNA-directed RNA polymerase)
- ekl-1 (Tudor domain-containing protein)
- emb-8 (NADPH--cytochrome P450 reductase)
- end-1 (GATA-type domain-containing protein)
- epg-2 (Ectopic P granules protein 2)
- epg-6 (Ectopic P granules protein 6)
- epg-8 (MRG domain-containing protein)
- ergo-1 (Piwi domain-containing protein;Piwi-like protein ergo-1)
- F15E6.3 (Glycine-rich cell wall structural protein)
- fbf-1 (Fem-3 mRNA-binding factor 1)
- fbf-2 (Fem-3 mRNA-binding factor 2)
- glb-1 (Globin-like protein)
- gld-1 (Female germline-specific tumor suppressor gld-1)
- gld-2 (Poly(A) RNA polymerase gld-2;polynucleotide adenylyltransferase)
- gld-3 (Defective in germ line development protein 3)
- gld-4 (Poly(A) RNA polymerase gld-4)
- glh-1 (ATP-dependent RNA helicase glh-1)
- glh-2 (ATP-dependent RNA helicase glh-2)
- glh-3 (ATP-dependent RNA helicase glh-3)
- glh-4 (ATP-dependent RNA helicase glh-4)
- glo-1 (Ras-related protein Rab)
- glo-3 (Gut granule LOss)
- glo-4 (X-linked retinitis pigmentosa GTPase regulator homolog)
- glr-1 (Glutamate receptor 1)
- gpx-3 (Glutathione peroxidase 3)
- hbl-1 (C2H2-type domain-containing protein;Hunchback-like protein)
- him-3 (HORMA domain-containing protein)
- ife-1 (Eukaryotic translation initiation factor 4E-1;eIF-4F 25 kDa subunit)
- ifet-1 (Translational repressor ifet-1)
- iff-1 (Eukaryotic translation initiation factor 5A;Eukaryotic translation initiation factor 5A-1;Translation elongation factor IF5A C-terminal domain-containing protein)
- iff-2 (Eukaryotic translation initiation factor 5A-2)
- kgb-1 (GLH-binding kinase 1)
- laf-1 (ATP-dependent RNA helicase laf-1)
- let-60 (Ras protein let-60)
- let-711 (CCR4-NOT transcription complex subunit let-711)
- lex-1 (Tat-binding homolog 7)
- lgg-1 (Protein lgg-1)
- lin-13 (Zinc finger protein lin-13)
- lin-35 (Retinoblastoma-like protein homolog lin-35)
- lin-61 (Protein lin-61)
- mbk-2 (Dual specificity tyrosine-phosphorylation-regulated kinase mbk-2)
- meg-3 (uncharacterized protein)
- mei-1 (Meiotic spindle formation protein mei-1)
- mes-1 (Protein mes-1)
- mes-2 (Histone-lysine N-methyltransferase mes-2)
- mes-4 (Histone-lysine N-methyltransferase mes-4)
- mex-1 (C3H1-type domain-containing protein)
- mex-3 (Growth-regulating factor;K Homology domain-containing protein)
- mex-5 (Zinc finger protein mex-5)
- mex-6 (Zinc finger protein mex-6)
- mlc-4 (Myosin regulatory light chain)
- mrg-1 (Mortality factor related protein 1)
- mrp-4 (Multidrug resistance-associated protein 1)
- mut-16 (MUTator)
- nex-1 (Annexin)
- nex-2 (Annexin)
- nex-3 (Annexin)
- nhl-2 (B box-type domain-containing protein)
- nmy-2 (Myosin-11)
- nop-1 (Pseudocleavage protein nop-1)
- nos-2 (Nanos-type domain-containing protein)
- oma-1 (CCCH-type zinc finger protein oma-1)
- oma-2 (CCCH-type zinc finger protein oma-2)
- pan-1 (P-granule-associated novel protein 1)
- par-3 (PDZ domain-containing protein;Partitioning defective protein 3)
- patr-1 (Protein PAT1 homolog 1)
- pgl-1 (Guanyl-specific ribonuclease pgl-1)
- pgl-3 (Guanyl-specific ribonuclease pgl-3)
- pgp-11 (P-GlycoProtein related)
- pgp-2 (ABC-type xenobiotic transporter)
- pgp-3 (Multidrug resistance protein pgp-3)
- pgp-9 (P-GlycoProtein related)
- pie-1 (Pharynx and intestine in excess protein 1)
- pkc-3 (Protein kinase C-like 3)
- pos-1 (RNA-binding protein pos-1)
- pptr-1 (Serine/threonine-protein phosphatase 2A regulatory subunit pptr-1)
- prx-1 (Peroxisomal ATPase PEX1)
- prx-5 (TPR_REGION domain-containing protein)
- puf-5 (Pumilio domain-containing protein 5)
- puf-7 (Pumilio domain-containing protein 7)
- rde-1 (Piwi domain-containing protein)
- rde-10 (RNA interference defective protein 10)
- rde-11 (RNA interference defective protein 11)
- rde-12 (DEAD-box ATP-dependent RNA helicase rde-12)
- rde-4 (DRBM domain-containing protein)
- ric-19 (Resistance to inhibitors of cholinesterase protein 19)
- rnp-8 (RRM domain-containing protein)
- rrf-1 (RNA-directed RNA polymerase)
- rsd-6 (Tudor domain-containing protein)
- sepa-1 (Protein sepa-1)
- sfa-1 (Branchpoint-bridging protein)
- sir-2.1 (NAD-dependent protein deacetylase sir-2.1)
- sir-2.4 (NAD-dependent protein deacetylase sir-2.4)
- skn-1 (BZIP domain-containing protein;Protein skinhead-1)
- smg-1 (Serine/threonine-protein kinase smg-1)
- smo-1 (Small ubiquitin-related modifier)
- spd-2 (Spindle-defective protein 2)
- sqst-1 (ZZ-type domain-containing protein)
- tam-1 (RING-type domain-containing protein)
- tra-2 (Sex-determining transformer protein 2)
- unc-11 (Phosphatidylinositol-binding clathrin assembly protein unc-11)
- unc-40 (Netrin receptor unc-40)
- unc-5 (Netrin receptor unc-5)
- unc-51 (Serine/threonine-protein kinase unc-51)
- unc-6 (Netrin unc-6)
- vbh-1 (RNA helicase)
- vps-16 (Vacuolar protein sorting-associated protein 16 homolog)
- vps-34 (Phosphatidylinositol 3-kinase catalytic subunit type 3)
- vps-41 (Vacuolar protein sorting-associated protein 41 homolog)
- wago-1 (Argonaute protein wago-1)
- wago-4 (Argonaute protein wago-4)
- wht-2 (ABC transporter domain-containing protein)
- zyx-1 (Zyxin)
